# oleate transmembrane transporter activity

Organism: Canis lupus familiaris
Source: Gene Ontology annotations
Aspect: molecular function
Evidence codes: IEA electronic annotation

Enables the transfer of oleate from one side of a membrane to the other.

Genes annotated directly (1):
- CD36 (CD36 molecule): enables, IEA

Identifier: GO:1901480
Parent terms: is a long-chain fatty acid transmembrane transporter activity
